# MAATS1

Organism: Homo sapiens
Source: Harmonizome dataset Pathway Commons Protein-Protein Interactions
Set type: interacting protein
Association: protein-protein associations from low-throughput or high-throughput protein-protein interaction data
Measurement: association by data aggregation

MYCBP-associated, testis expressed 1.  (NCBI Entrez Gene Database, 89876)

Genes (314):
BAHCC1, FRMPD4, DHX58, MUC3A, FN1, PRKAR2B, DENND6B, CHAF1B, AJAP1, TUBB3, MAP7D1, FRMD6, CNOT11, UBA1, ARID4B, RAB11FIP5, OTUD4, NCOR1, MUC5AC, ZNF703, ETV3, UBTF, DPM1, DDX47, FAF2,
TAF2, CDK5RAP2, NCOR2, PRR11, POLG, IL16, CAVIN3, SBNO2, HSD17B4, MATN4, AIFM2, EXOSC1, FOXC2, AHNAK, RIMS2, MCM4, DYNLRB1, RUNX1, SMARCA5, LCN12, CYP2U1, CEP55, ERP44, MAST4, EPC1,
H2AC4, CNTN5, ADNP, GPR158, PRKAR1B, PLEKHH1, MYO18A, PPP2R3B, USP10, MED12L, DIRAS2, NAIP, TUBB6, MYCBP, MTRF1, ABCA1, HOXB5, TMPRSS11A, H1-1, ZNF586, CPSF2, ATP6V1D, BRD10, FANCM, BRWD1,
INSM1, SERPINH1, PDHA2, PRRC2A, LGALS1, MCF2L2, ALPK3, DDX24, CENPV, TBL2, PHF6, NPTX2, RPS27L, GTF3C4, PREX2, PTBP1, CYBA, ARID5B, TENM2, SAMD9L, RPL26L1, PHF20, NUP98, DNAH8, CTR9,
KCNG3, SYNE1, ELFN1, FZR1, LIMS1, PGD, ACACB, ATP5F1C, RAD50, KIF12, MRGBP, RRP1B, ABRA, TRAK1, SH3RF1, ZNF541, YAF2, GFPT1, AP4B1, ETV6, CFL1, HADHB, ABCB1, RPRD2, CROCC,
WDFY3, SQOR, TNFRSF18, IGF2BP2, WIPF1, TUBA4A, LRP1B, PPIP5K2, RPP30, CSF1, PCBP2, PSMC1, SNX19, ADAMTS20, MIDEAS, TNS2, H2AZ1, DENND3, RBM10, FAM117B, MCTP2, GEMIN5, ZNF354B, SMC6, ERBIN,
TUFM, TXN, SEC11C, IL1B, ZC3H18, FASTKD1, HSPB1, MAP3K1, SPATA31H1, SMTN, MYC, DYNC1LI1, PFDN2, ZBTB18, TNR, CLSTN1, AKAP1, H2BC14, EHHADH, KALRN, H3-3A, CBFB, DUSP15, USP36, SUCLG1,
BICRA, DACT1, QPCTL, POLR3A, DIP2B, LUZP1, ZZEF1, PADI2, SIPA1L3, LGALS7B, RUNX2, RBM39, RALGAPA1, HCFC2, MYO1D, IMMT, DDX51, CTBP1, SMYD4, PITX2, PDLIM4, ATP5PO, TPH1, CALD1, C4A,
CEP170, MRTFA, RPS21, TRPM1, KARS1, RAG1, MAX, NOMO2, MAP3K7, SHANK2, HNRNPC, HIRA, KIF20B, ST6GALNAC6, FZD10, TEX2, LOX, RPS16, ARFGAP1, OBSCN, PKM, ATM, KIAA0319, CSMD2, LYN,
MFHAS1, SHE, AGPAT1, HK1, NFIL3, OPHN1, TRRAP, NRDC, SNRPD2, ABCA9, MIB1, RBFA, CDC42EP1, MAP1A, ITGAL, PLOD2, MAP3K5, CCM2L, ACTC1, EP400, AGK, TPP1, RFX7, FERMT3, KMT2A,
ZC3H7B, NPC1L1, FOSL2, ANLN, SUCLG2, RRM1, PALD1, USP48, SNRPF, JUN, POP4, UBA52, XYLT1, SGO2, KANK2, CLEC11A, ZBTB40, UQCRFS1, ACACA, TNPO1, DNAJB12, AHNAK2, CNOT4, NAV3, TRAP1,
BPTF, TDG, RBFOX2, ZFHX3, PPA2, TRABD2A, CDC26, PLA2G4A, XKRX, RPS2, MRPL14, PSMD2, GABRR1, SDHA, PSMA3, LBX2, TMEM131L, PDS5B, SETX, FLNA, KLF10, CDV3, ZNF740, MAGI1, HOXA10,
MAGEB10, SACS, CKAP4, CALCOCO2, CACNA1G, ZNF106, SDF4, GSK3B, ARG1, PML, SLC25A10, PRG4, BUB1, NPR1

Link: http://www.ncbi.nlm.nih.gov/gene/89876
